Organism: Homo sapiens
Source: ChEA3 tissue library, hematopoietic
Content: genes co-expressed with the factor in samples of this tissue

Co-expressed genes (300):
MTND4LP25, RP11-1360M22.10, AC007967.3, RP11-640A1.4, AC063976.1, OR6F1, FAHD2P1, RP11-468N14.10, RP11-95P2.4, AC005105.2, KRT18P32, CFAP61, AC004840.8, VN1R90P, HSPA8P17, RP11-162I7.2, PRAMEF32P, HSPA8P20, TMIGD1, CTB-14A14.2, RP11-486E2.1, LDB3, OR51N1P, PAICSP6, RPL31P33,
OR4H12P, TRBV26, ZKSCAN8P2, ZSWIM5P1, KRT8P47, LYPLA1P1, BICD1, GUSBP1, TTTY25P, CTD-3051L14.13, BAGE2, AC139712.2, NR1H5P, PTPRR, RP11-167P22.5, THADA, RP11-304C12.4, PKD1L3, MTND4P1, RFX4, CTD-2619J13.1, PLA2G2C, MTND2P29, PCDHB17P, PROP1,
BOLA3P1, SS18L2P2, KLF18, AC004899.3, RP13-395E19.2, RP11-189G24.2, AC062016.1, ALKBH6, DZIP1, EXTL2P1, ALOX15P2, RP11-787D11.1, TOGARAM2, AGGF1P4, AC104389.32, RCC2P6, CD28, PABPC5, CLDN3, ZNF385B, AC092578.1, TMEM221, TEX101, RP11-572M11.2, RPL36AP29,
ASB5, AC004980.9, HMGN2P36, ANKRD26P2, KCNB1, TRAPPC12, AKAIN1, DEPDC4, DPF3, AC016717.1, AC000367.1, SVOP, IAPP, OR2A9P, RP11-191A15.2, DNAH6, RP5-837M10.1, TBXA2R, FRMPD4, AC087651.2, VDAC3P1, SLC5A4P1, TRIM49B, INCENP, CTBP2P1,
GOLGA7, RPL7AP57, PPIL3, ANP32BP1, ATAD3B, RP11-241F15.9, RPL31P57, GGA1, MTHFD2P6, AGMO, DGAT2, CNTNAP3B, PUS7L, HTN3, RP11-412B14.2, KCNA7, CT476828.20, NECTIN4-AS1, HDIP1, ERLEC1, RYKP1, C9, CTD-3105H18.14, C5orf15, SCD5,
ZSCAN30, SLC22A20P, ASS1P1, PACRGL, MTCO1P25, PAICSP4, RP13-177J6.4, COQ8A, CADPS, BTBD19, YBX1P4, PDX1, FOXM1, CTC-535M15.1, MRPS33, ZNF33B, MAGEL2, PAAF1, PAQR8, RP11-570L14.1, RP11-288G3.3, TYRO3, PPARG, IL15, ITGA1,
ZNF445, MYO15A, RP3-407E4.2, RP11-606M12.1, SBF2, ZNF419, CACTIN, IDNK, SCART1, SYT12, AC006386.1, AC012005.1, OPN5, ERN2, SANBR, SCN3A, UGT2B4, RHOT1P1, POTEC, DIP2C-AS1, PRKRA, AC114812.9, SLC5A10, ABCA9, TF,
ATP5MC1P5, GUF1, BMAL1, RP11-49C9.2, PPIAL4G, NALF1, MTCO1P24, UBE2Q2P10, TRMT9B, KCNA6, OR7E59P, CMTR2, POTEI, CSF2, RSPO3, WDPCP, PRODH2, IL13, AC008914.1, RTBDN, DCST2, SCLY, ATP10B, CNR2, NPM1P11,
DUXAP7, RP11-166N6.3, CCDC138, EPHA10, IL21, TASOR2, TRIM72, CCDC91, PODNL1, ARSL, AC144838.3, AHCYP5, WFDC1, MYPN, AC016691.2, NLRP12, CDC20B, DUX4L19, CDRT15L2, MAST1, GHR, UNKL, VMAC, RP11-392E22.9, TTBK1,
HINFP, HEATR5A, CHAF1B, CHST12, CTD-3214H19.12, ASB1, HCAR1, GP6, SYT17, ADAMTSL3, NAV3, TMEM212, TBX6, ZIC5, SLCO1C1, CCDC169, SPDYE21, ELF2, TMOD3, GNAL, ZNF366, ENTREP1, AC073333.1, PLPPR5, LRFN5,
ARMH3, CSMD2, ZIK1P1, DUOXA1, NFASC, RP11-109N23.6, ENTHD1, HAP1, XRCC3, ARL5C, SUMO3, MIPOL1, WSCD1, HSPB9, RP11-327P2.7, ANKS1B, POU2AF1, KIAA1328, C2orf81, HSD17B7, SPDYE1, MOSPD2, TSPAN19, TSPYL3, RBM22P4,
LYG1, RP11-629F19.1, DRC8, PKD1L2, FAM221A, DCST1, RP3-419C19.3, RHBG, MSANTD1, RP11-117N2.2, ADGRG7, TAF10, ZNF43, CYP2B7P, HCN2, PLA2R1, ARHGAP28, STOML1, ALG14, IL1RAP, PLA2G4C, D2HGDH, TMEM106B, EYA4, GCNT3

Transcription factor: HNF1B (HNF1 homeobox B)
